GO term: ATP-dependent DNA damage sensor activity
Species: Danio rerio
Database: Gene Ontology annotations
Description: A molecule that recognises toxic DNA structures, and initiates a signaling response, driven by ATP hydrolysis.
Identifier: GO:0140664
Synonyms: ATP-dependent DNA damage sensing activity
Parent terms: is a ATP-dependent activity, acting on DNA; is a DNA damage sensor activity
Aspect: molecular function
Evidence codes: IEA electronic annotation

Genes annotated directly: enables, IEA (10):
msh5, pms1, rad51, msh4, msh3, rad51d, pms2, xrcc2, mlh3, mlh1
